# 1-phosphatidylinositol-3-kinase regulator activity

Organism: Danio rerio
Source: Gene Ontology annotations
Aspect: molecular function
Evidence codes: IBA biological aspect of ancestor; IEA electronic annotation

Modulates the activity of the enzyme 1-phosphatidylinositol-3-kinase activity.

Genes annotated directly (5):
- pik3r1 (phosphoinositide-3-kinase, regulatory subunit 1 (alpha)): enables, IBA
- pik3r3a (phosphoinositide-3-kinase, regulatory subunit 3a (gamma)): enables, IBA
- pik3r3b (phosphoinositide-3-kinase, regulatory subunit 3b (gamma)): enables, IBA
- pik3r5 (phosphoinositide-3-kinase, regulatory subunit 5): enables, IEA
- pik3r6b (phosphoinositide-3-kinase regulatory subunit 6b): enables, IEA; IBA

Identifier: GO:0046935
Synonyms: 1-phosphatidylinositol 3-kinase regulator activity
Parent terms: is a kinase regulator activity
